Hemangioblastic Meningioma
Homo sapiens, DisGeNET, all sources

UMLS: C0334609
Class: Neoplastic Process

Score 0.3 or more (12):
AKT1, ALAD, CST3, CSTB, CTSL, HES1, NF2, PGR, PTEN, SMO, MLLT10, BAP1
